TAMOXIFEN
Homo sapiens, DGIdb

Targets (64):
- SLCO1A2 (solute carrier organic anion transporter family member 1A2): PharmGKB
- PLD2 (phospholipase D2): DTC
- CETP (cholesteryl ester transfer protein): NCI
- CYP2C9 (cytochrome P450 family 2 subfamily C member 9): DTC
- CYP3A4 (cytochrome P450 family 3 subfamily A member 4): DTC
- KDM4A (lysine demethylase 4A): DTC
- CYP2B6 (cytochrome P450 family 2 subfamily B member 6): DTC
- VDR (vitamin D receptor): NCI
- UGT1A4 (UDP glucuronosyltransferase family 1 member A4): NCI
- TGM2 (transglutaminase 2): NCI
- FMO1 (flavin containing dimethylaniline monoxygenase 1): PharmGKB
- MUC16 (mucin 16, cell surface associated): NCI
- NCOA1 (nuclear receptor coactivator 1): PharmGKB
- EDN1 (endothelin 1): NCI
- GAPDH (glyceraldehyde-3-phosphate dehydrogenase): NCI
- ZNF613 (zinc finger protein 613): PharmGKB
- CYP2D6 (cytochrome P450 family 2 subfamily D member 6 (gene/pseudogene)): FDA
- HSPB2 (heat shock protein family B (small) member 2): NCI
- BRCA1 (BRCA1 DNA repair associated): NCI, PharmGKB
- GMNN (geminin DNA replication inhibitor): DTC
- ZNF423 (zinc finger protein 423): PharmGKB
- BGLAP (bone gamma-carboxyglutamate protein): NCI
- ESR1 (estrogen receptor 1): agonist, inhibitor; CGI, CIViC, ClearityFoundationBiomarkers, ClearityFoundationClinicalTrial, DTC, FDA, GuideToPharmacology, TEND, TTD, TdgClinicalTrial
- CCND1 (cyclin D1): CIViC, NCI
- PLD1 (phospholipase D1): DTC, NCI
- PIP (prolactin induced protein): NCI
- TP53 (tumor protein p53): CIViC, DTC
- IGF1R (insulin like growth factor 1 receptor): PharmGKB
- CYP19A1 (cytochrome P450 family 19 subfamily A member 1): PharmGKB
- CBX1 (chromobox 1): DTC
- F2 (coagulation factor II, thrombin): FDA, PharmGKB
- ATXN2 (ataxin 2): DTC
- DHFR (dihydrofolate reductase): NCI
- KLK3 (kallikrein related peptidase 3): NCI
- RRAS2 (RAS related 2): PharmGKB
- TGFB1 (transforming growth factor beta 1): NCI
- LRMDA (leucine rich melanocyte differentiation associated): PharmGKB
- GPER1 (G protein-coupled estrogen receptor 1): agonist; GuideToPharmacology
- HEXB (hexosaminidase subunit beta): NCI
- F5 (coagulation factor V): FDA, PharmGKB
- NCOA3 (nuclear receptor coactivator 3): NCI
- NR1I2 (nuclear receptor subfamily 1 group I member 2): PharmGKB
- TYMS (thymidylate synthetase): NCI
- SLCO2B1 (solute carrier organic anion transporter family member 2B1): PharmGKB
- NFE2L2 (NFE2 like bZIP transcription factor 2): NCI
- AURKA (aurora kinase A): CIViC
- NF1 (neurofibromin 1): CGI
- NRG1 (neuregulin 1): NCI
- CCNA2 (cyclin A2): PharmGKB
- EHMT2 (euchromatic histone lysine methyltransferase 2): DTC
- IDH1 (isocitrate dehydrogenase (NADP(+)) 1): DTC
- E2F7 (E2F transcription factor 7): PharmGKB
- GGT1 (gamma-glutamyltransferase 1): NCI
- NTRK1 (neurotrophic receptor tyrosine kinase 1): NCI
- MYOD1 (myogenic differentiation 1): NCI
- FMO3 (flavin containing dimethylaniline monoxygenase 3): PharmGKB
- ESR2 (estrogen receptor 2): agonist, inhibitor; CIViC, DTC, GuideToPharmacology, PharmGKB, TEND, TdgClinicalTrial
- PGR (progesterone receptor): ClearityFoundationBiomarkers, FDA, NCI, PharmGKB
- CYP1A2 (cytochrome P450 family 1 subfamily A member 2): DTC, PharmGKB
- TFF3 (trefoil factor 3): CIViC
- COL18A1 (collagen type XVIII alpha 1 chain): NCI
- PIK3CA (phosphatidylinositol-4,5-bisphosphate 3-kinase catalytic subunit alpha): JAX-CKB
- BAZ2B (bromodomain adjacent to zinc finger domain 2B): DTC
- ERBB2 (erb-b2 receptor tyrosine kinase 2): CGI, NCI
